PHACTR2-AS1
Homo sapiens, Enrichr library lncHUB lncRNA Co-Expression

Set type: genes whose expression correlates most with the named gene across public RNA-seq samples
Resource: https://amp.pharm.mssm.edu/lnchub/

Genes (100):
- APAF1 (apoptotic peptidase activating factor 1)
- KMT2C (lysine methyltransferase 2C)
- ATAD5 (ATPase family AAA domain containing 5)
- BIN2 (bridging integrator 2)
- RPA4 (replication protein A4)
- EVI2B (ecotropic viral integration site 2B)
- ANKRD44 (ankyrin repeat domain 44)
- ATG16L2 (autophagy related 16 like 2)
- TAS2R43 (taste 2 receptor member 43)
- LRRC37A2 (leucine rich repeat containing 37 member A2)
- OCLM
- SPDYE21 (speedy/RINGO cell cycle regulator family member E21)
- NCKAP1L (NCK associated protein 1 like)
- TAS2R13 (taste 2 receptor member 13)
- ANKAR (ankyrin and armadillo repeat containing)
- OGT (O-linked N-acetylglucosamine (GlcNAc) transferase)
- ZNF207 (zinc finger protein 207)
- CNTRL (centriolin)
- GCNT7 (glucosaminyl (N-acetyl) transferase family member 7)
- SPDYE1 (speedy/RINGO cell cycle regulator family member E1)
- N4BP2L2 (NEDD4 binding protein 2 like 2)
- TAS2R46 (taste 2 receptor member 46)
- ZNF81 (zinc finger protein 81)
- TNRC6B (trinucleotide repeat containing adaptor 6B)
- RGS18 (regulator of G protein signaling 18)
- ABHD18 (abhydrolase domain containing 18)
- SPATA31G1 (SPATA31 subfamily G member 1)
- MPHOSPH9 (M-phase phosphoprotein 9)
- TMPPE (transmembrane protein with metallophosphoesterase domain)
- ARL17A (ARF like GTPase 17A)
- TAS2R50 (taste 2 receptor member 50)
- LRRC37A (leucine rich repeat containing 37A)
- ADGRE2 (adhesion G protein-coupled receptor E2)
- IRAK3 (interleukin 1 receptor associated kinase 3)
- PHIP (PHIP subunit of CUL4-Ring ligase complex)
- ARRDC5 (arrestin domain containing 5)
- SPDYE8 (speedy/RINGO cell cycle regulator family member E8)
- PIKFYVE (phosphoinositide kinase, FYVE-type zinc finger containing)
- FAM186B (family with sequence similarity 186 member B)
- CLEC12A (C-type lectin domain family 12 member A)
- SPN (sialophorin)
- NPIPB9 (nuclear pore complex interacting protein family member B9)
- VPS13C (vacuolar protein sorting 13 homolog C)
- SPDYE16 (speedy/RINGO cell cycle regulator family member E16)
- ZNF808 (zinc finger protein 808)
- TSSK4 (testis specific serine kinase 4)
- NPIPB5 (nuclear pore complex interacting protein family member B5)
- SPDYE5 (speedy/RINGO cell cycle regulator family member E5)
- CCDC200 (coiled-coil domain containing 200)
- BAZ2B (bromodomain adjacent to zinc finger domain 2B)
- NUTM2G (NUT family member 2G)
- ATXN3 (ataxin 3)
- SPDYE6 (speedy/RINGO cell cycle regulator family member E6)
- BIRC6 (baculoviral IAP repeat containing 6)
- ANKRD36B (ankyrin repeat domain 36B)
- AGO3 (argonaute RISC catalytic component 3)
- SPDYE2B (speedy/RINGO cell cycle regulator family member E2B)
- SMG1 (SMG1 nonsense mediated mRNA decay associated PI3K related kinase)
- ZNF852 (zinc finger protein 852)
- SPDYE2 (speedy/RINGO cell cycle regulator family member E2)
- HELB (DNA helicase B)
- HELZ (helicase with zinc finger)
- NPIPB8 (nuclear pore complex interacting protein family member B8)
- KANSL1 (KAT8 regulatory NSL complex subunit 1)
- ANKRD36 (ankyrin repeat domain 36)
- SPDYE9 (speedy/RINGO cell cycle regulator family member E9)
- INO80D (INO80 complex subunit D)
- ZNF169 (zinc finger protein 169)
- ARL17B (ARF like GTPase 17B)
- ZNF460 (zinc finger protein 460)
- NPIPB6 (nuclear pore complex interacting protein family member B6)
- SHPRH (SNF2 histone linker PHD RING helicase)
- ATAD2B (ATPase family AAA domain containing 2B)
- PROX2 (prospero homeobox 2)
- ZMYM6 (zinc finger MYM-type containing 6)
- RSKR (ribosomal protein S6 kinase related)
- DOCK2 (dedicator of cytokinesis 2)
- TYW5 (tRNA-yW synthesizing protein 5)
- AGO4 (argonaute RISC component 4)
- USP15 (ubiquitin specific peptidase 15)
- C6orf163 (chromosome 6 open reading frame 163)
- GPR52 (G protein-coupled receptor 52)
- TAS2R30 (taste 2 receptor member 30)
- GAPT (GRB2 binding adaptor protein, transmembrane)
- DOCK8 (dedicator of cytokinesis 8)
- LCOR (ligand dependent nuclear receptor corepressor)
- RC3H1 (ring finger and CCCH-type domains 1)
- ATP8B4 (ATPase phospholipid transporting 8B4 (putative))
- POU5F2 (POU domain class 5, transcription factor 2)
- EBLN2 (endogenous Bornavirus like nucleoprotein 2)
- TET2 (tet methylcytosine dioxygenase 2)
- WDFY2 (WD repeat and FYVE domain containing 2)
- C11orf65 (chromosome 11 open reading frame 65)
- MIS18BP1 (MIS18 binding protein 1)
- BTBD18 (BTB domain containing 18)
- ARID1B (AT-rich interaction domain 1B)
- TAS2R19 (taste 2 receptor member 19)
- NAIP (NLR family apoptosis inhibitory protein)
- ANKRD61 (ankyrin repeat domain 61)
- NKTR (natural killer cell triggering receptor)
